Organism: Candida tropicalis MYA-3404
Source: Gene Ontology annotations
Aspect: cellular component
Evidence codes: IEA electronic annotation

Genes annotated directly: located in, IEA (4):
CDC11 CDC10 CDC3 CDC12

GO term: cellular bud neck septin ring
A ring-shaped structure that forms at the site of cytokinesis in the bud neck of a budding cell; composed of members of the conserved family of filament forming proteins called septins as well as septin-associated proteins. In S. cerevisiae, this structure forms at the time of bud emergence and the septins show a high rate of exchange.
Identifier: GO:0000144
Parent terms: is a cellular bud neck septin structure; is a septin ring; is a cleavage apparatus septin structure
